Organism: Candida albicans SC5314
Source: Gene Ontology annotations
Aspect: biological process
Evidence codes: IEA electronic annotation

Genes annotated directly: acts upstream of or within, IEA (4):
- MOB2 (Mob2p)
- SOG2 (Sog2p)
- CBK1 (serine/threonine protein kinase)
- CAS4 (Cas4p)

GO term: RAM/MOR signaling
An intracellular signaling cascade that starts with the activation of S. cerevisiae Kic1p, which activate Mob2p and Cbk1p. Cbk1p phosphorylates Ace2p, which results in its nuclear translocation, where it regulates transcription of genes involved in polarity and morphogenesis.
Identifier: GO:0062200
Synonyms: morphogenesis Orb6 network; RAM/MOR signaling pathway
Parent terms: is a intracellular signal transduction
